# Aging WP2313

Organism: Caenorhabditis elegans
Source: WormEnrichr library WikiPathways 2018
Set type: genes taking part in a curated pathway

Genes (15):
- age-1 (Phosphatidylinositol 3-kinase age-1)
- akt-1 (Serine/threonine-protein kinase akt-1)
- akt-2 (Serine/threonine-protein kinase akt-2)
- daf-15 (Raptor N-terminal CASPase-like domain-containing protein)
- daf-16 (Forkhead box protein O)
- daf-18 (Phosphatidylinositol 3,4,5-trisphosphate 3-phosphatase and dual-specificity protein phosphatase daf-18)
- daf-2 (Insulin-like receptor subunit beta;Protein kinase domain-containing protein;receptor protein-tyrosine kinase)
- ftt-2 (14-3-3 domain-containing protein;14-3-3-like protein 2)
- jkk-1 (Dual specificity mitogen-activated protein kinase kinase jkk-1)
- jnk-1 (Stress-activated protein kinase jnk-1)
- pdk-1 (3-phosphoinositide-dependent protein kinase 1)
- prmt-1 (Protein arginine N-methyltransferase 1)
- rle-1 (Regulation of longevity by E3 ubiquitin-protein ligase)
- sgk-1 (Serine/threonine-protein kinase sgk-1)
- smk-1 (Serine/threonine-protein phosphatase 4 regulatory subunit 3-like central domain-containing protein)
